Organism: Homo sapiens
Source: Harmonizome dataset DisGeNET Gene-Phenotype Associations
Set type: phenotype
Association: gene-phenotype associations curated from genetic association studies
Measurement: genetic association by data aggregation from genome-wide association and other genetic association studies

Genes (8):
TNFRSF8, BCL2L11, SLC6A4, RET, F3, SMC3, FBLIM1, GOPC

Set: Blushing
Link: https://www.disgenet.org/browser/0/1/0/C0005874
